Organism: Danio rerio
Source: FishEnrichr library Phenotype GeneRIF Predicted zscore
Set type: genes predicted for the term from their co-expression with genes already linked to it

Genes (62):
tox, nr2e1, cdh2, shox, slc6a5, epha4a, s1pr1, tnnt3a, cdon, ewsr1a, nanos1, cyp26b1, pax2a, shhb, isl2a, ascl1a, tfap2a, sfrp5, en2a, gbx2, tet3, meis1b, dla, gsk3ba, col4a5,
col4a6, nkx6-1, fgfr2, otpa, otpb, fezf2, pitx3, six3b, mab21l1, notch3, irx4a, dpysl3, ntn1b, dbx1b, mdka, nr2f2, otx2b, bhlhe22, vsx2, prdm12b, vsx1, ascl1b, gnrh3, hmx1, fgfr3,
pax6b, her12, ngs, evx2, neurog1, fabp7a, ebf3a, pou3f2b, nr2f1a, gap43, cacna1aa, col11a2

Gene set: thalamus development
